Relations of Homo sapiens STOX1 in curated interaction databases, through Pathway Commons

STOX1 interacts with ADARB1 (IntAct/BioGRID) [PMID 32296183]; AKT1 (BioGRID) [PMID 34941261]; BANP (IntAct/BioGRID) [PMID 32296183]; DNAL4 (BioGRID) [PMID 33961781]; DPP9 (IntAct/BioGRID) [PMID 28514442]; GCLM (IntAct/BioGRID) [PMID 21988832]; GORASP2 (IntAct/BioGRID) [PMID 25416956, 31515488]; NFYC (IntAct/BioGRID) [PMID 32296183]; POU2F1 (IntAct/BioGRID) [PMID 32296183]; RNF123 (BioGRID) [PMID 29676528]; ROR2 (IntAct/BioGRID) [PMID 32296183]; TPM2 (IntAct/BioGRID) [PMID 28514442].